Disease: Charcot-Marie-Tooth disease, axonal, with vocal cord paresis, autosomal recessive
Species: Homo sapiens
Database: GenCC gene-disease validity submissions
Identifier: MONDO:0011898

Genes (1):
- GDAP1 (ganglioside induced differentiation associated protein 1): strong (autosomal recessive, PanelApp Australia) PMID:11743580 PMID:16172208
